GO term: negative regulation of phosphatase activity
Species: Mus musculus
Database: Gene Ontology annotations
Description: Any process that decreases the rate or frequency of phosphatase activity. Phosphatases catalyze the hydrolysis of phosphoric monoesters, releasing inorganic phosphate.
Identifier: GO:0010923
Parent terms: is a regulation of phosphatase activity; is a negative regulation of dephosphorylation; is a negative regulation of hydrolase activity
Child terms with annotated genes: negative regulation of phosphatidylinositol-3,4,5-trisphosphate 5-phosphatase activity (1)
Aspect: biological process
Evidence codes: IDA direct assay; ISO sequence orthology; ISS sequence or structural similarity

Genes annotated directly (7):
- Arpp19 (cAMP-regulated phosphoprotein 19): involved in, ISO
- Chp1 (calcineurin-like EF hand protein 1): involved in, ISS; ISO
- Epm2a (epilepsy, progressive myoclonic epilepsy, type 2 gene alpha): involved in, ISO
- Mast3 (microtubule associated serine/threonine kinase 3): involved in, ISO
- Tmem132c (transmembrane protein 132C): involved in, ISS
- Tmem225 (transmembrane protein 225): involved in, IDA PMID:25605614
- Uri1 (URI1, prefoldin-like chaperone): involved in, ISS; ISO

Further genes annotated to more specific terms (1):
Bag4
